Organism: Homo sapiens
Source: SynGO

Annotated genes (2):
- ROR2 (ROR family WNT receptor 2): PMID 26311509 (cultneuron, patchclamp, rnai)
- WNT5A (Wnt family member 5A): PMID 26311509 (intacttissue, cultneuron, patchclamp, field, photoconversion, antagonist)

Synaptic term: regulation of synaptic signaling by nitric oxide
GO term: GO:0150045
